Organism: Homo sapiens
Source: Enrichr library DSigDB
Set type: genes related to a drug: targets, kinase assay hits, perturbation signatures and literature links
Resource: http://tanlab.ucdenver.edu/DSigDB/DSigDBv1.0/

Genes (13):
- ALDH1A1 (aldehyde dehydrogenase 1 family member A1)
- ALOX15 (arachidonate 15-lipoxygenase)
- ALOX15B (arachidonate 15-lipoxygenase type B)
- APAF1 (apoptotic peptidase activating factor 1)
- CASP3 (caspase 3)
- CASP9 (caspase 9)
- CES1 (carboxylesterase 1)
- CYP1A2 (cytochrome P450 family 1 subfamily A member 2)
- CYP2D6 (cytochrome P450 family 2 subfamily D member 6 (gene/pseudogene))
- MAPT (microtubule associated protein tau)
- STK33 (serine/threonine kinase 33)
- TDP1 (tyrosyl-DNA phosphodiesterase 1)
- TP53 (tumor protein p53)

Gene list: 1-(3,4-Dichlorobenzyl)-1H-indole-2,3-dione TTD 00000218
